negative regulation of tumor necrosis factor production
Canis lupus familiaris, Gene Ontology annotations

Any process that stops, prevents, or reduces the frequency, rate, or extent of tumor necrosis factor production.

Identifier: GO:0032720
Synonyms: down regulation of tumor necrosis factor production; down-regulation of tumor necrosis factor production; downregulation of tumor necrosis factor production; negative regulation TNF production; negative regulation TNF-alpha production; negative regulation tumor necrosis factor-alpha production
Parent terms: is a regulation of tumor necrosis factor production; is a negative regulation of tumor necrosis factor superfamily cytokine production
Regulates: negatively regulates tumor necrosis factor production
Aspect: biological process
Evidence codes: IBA biological aspect of ancestor; IEA electronic annotation; ISS sequence or structural similarity

Genes annotated directly (2):
- BPI (bactericidal permeability increasing protein): involved in, IBA; IEA
- GHRL (ghrelin and obestatin prepropeptide): involved in, ISS; IEA

Genes annotated directly: involved in, IEA (23):
AKAP8, ARRB2, C5AR2, CACTIN, CIDEA, DEFB114, GAS6, HAVCR2, IL27RA, ILRUN, LBP, NFKBIL1, NLRC3, NR1H4, POMC, PTPN22, RARA, SELENOS, SLAMF1, SYT11, THBS1, TLR4, VSIR
